# ZNF541 (zinc finger protein 541)

Organism: Homo sapiens
Source: ChEA3 tissue library, circulatory
Content: genes co-expressed with the factor in samples of this tissue

Co-expressed genes (300):
C9orf50, VWA7, C10orf143, SLC25A41, FMO4, AC105052.1, RP11-504P24.5, H2BW2, KRTCAP3, ADGRG4, AF277315.13, SMIM1, FGF21, CYP2D7, RP11-77K12.7, FXYD7, GZMM, AKR1C7P, PABPC1P5, TRGV3, TRAV13-1, RP11-640N20.1, RP11-161H23.8, MYL11, OR5K2,
RAD1P2, IL27, TRAV26-1, TRBV14, RP11-307O1.1, SUMO1P1, RP11-164N20.2, AC254995.1, TRAJ26, AC010150.1, EIF1P4, HPCAL4, ATP13A5, AC087651.2, RP11-328L11.1, RPL30P1, RP11-537I16.2, HIF1AP1, CCNT2P1, CLECL1, KB-1410C5.4, OFD1P13Y, RP11-496H1.1, RP11-454H13.1, APOOP5,
RFPL2, TRAJ53, CH17-262O2.2, AC011816.1, RPL7AP12, RPS29P13, CXorf65, ABHD17AP3, IGSF22, H2BW1, RP11-187E13.3, CD1C, RP11-478C6.4, RP11-511B7.1, TSPAN32, FAM209B, IPMKP1, RP11-365O16.1, CYCSP55, RP4-612B18.3, TBCAP3, RP3-323K23.3, CTD-2017D15.1, RP11-356M17.1, RP3-403A15.1,
FAAH2, ARMH1, CRIP1P4, CCL15, TRAV18, RP11-209A2.1, RP11-753C18.8, RP11-829H16.5, COX4I1P2, CRIP1P2, CTD-3141N22.1, CTSG, FCER1A, STX4, CYP2F1, HSPE1P18, CLEC4A, RP3-437C15.1, RP5-1053E7.2, PABPC1P3, RP13-483F6.2, TNFRSF18, EIF1P5, RP11-490K7.4, NIPA2P2,
RP11-91I11.1, RPL36AP6, KRASP1, AMZ2P2, OR10AE3P, RP11-249C24.12, AF165138.7, RP11-259P15.1, RP11-436J20.1, RPL38P4, RPS3AP1, RP11-767N6.2, RP11-262M14.2, RP4-539M6.18, FPR2, NSRP1P1, RP11-439K3.4, RP5-890O15.3, RP11-577H5.1, AC208162.1, AC225828.1, AC254847.1, RP11-451M19.2, EEF1A1P39, ZNF165,
AC006445.6, HPGDS, RP11-66N5.2, ARSF, TMEM92, RP11-666A8.11, MRPL37P1, S100A8, OTOG, AC104843.4, NPIPA3, AC073551.1, AL355480.3, AC090154.1, XXBAC-BCX105G6.12, ABCG5, AC068831.11, OR8S1, ELOCP32, PAX3, RP11-344N17.11, RP11-108B14.4, PDCD1, RPSAP50, RP11-270C12.3,
CYCSP46, RPL21P40, RP11-178C3.6, RP11-216N21.1, CCL19, SNRPGP1, TRAF6P1, CTA-242H14.1, TPTE2P1, TIMM17BP1, NACAP8, TMEM210, ARMC8P1, CCT4P2, ALK, CELA2A, ZNF101P2, LYLDT1, AC005517.3, NDUFB4P9, FRG1GP, LTB, RP11-502F1.2, BEST2, DYNLL1P6,
ZNF57, RP11-122C5.2, RFX4, NSMCE3, RP11-206L10.8, PPIAP20, FHIP1B, RP11-686D22.6, MRPS21P3, CTLA4, RP11-654E17.2, HLA-DRB2, RP11-497K15.1, CTB-88F18.3, RPL21P107, USP9YP3, RPS26P34, ADA, CTC-559E9.6, PINLYP, AL353898.1, LMF1, IPO7P1, RP11-104C4.6, BCRP3,
SEPTIN7P3, SMPD4P1, RP4-736I12.1, RP11-25H11.1, RP11-641C17.1, RP11-959F10.5, YWHAZP6, SPTLC1P5, RP11-321A17.3, RPL12P30, CTD-2182N23.1, AC096649.1, CFAP52, RGS14, AP000347.4, FRG1KP, RP3-522D1.2, TRGV2, KCNN1, RIPK3, RP5-994D16.12, RP11-183C12.1, RP13-824C8.2, DMRT1, ZNF8-ERVK3-1,
CTC-463N11.1, RAC1P1, CYP4F30P, HMGN3P1, MCHR2, RP11-144C15.1, AC006445.7, RP11-193F5.4, HNRNPA1P3, CTB-31N19.4, CFAP96, IMMP1LP2, MICOS10P2, RPS4XP23, RP11-157F20.1, TPT1P7, SIRPB3P, RPSAP24, RP11-364B6.2, RPL5P20, RP11-490D19.8, AIPL1, ALG10, RP11-505K9.4, RP11-175I6.1,
RP11-402J7.2, FLACC1, RPL31P59, RPL7P54, QTGAL, RPL35AP19, RPL23AP58, RP11-959I15.1, RP11-255I10.1, TRAV12-3, AL138479.3, SLC6A11, TBX19, AC093106.4, HIGD1AP10, FABP5P11, GOLGA8IP, TRGVB, TNFRSF4, RP11-446E24.4, RPL21P3, RPL27AP8, RPL17P1, RPL35P9, CD7,
RP11-112N19.1, RPL21P136, NPM1P2, OR1J1, UBBP3, RPS12P2, AC005086.1, AP000344.4, CTB-47B8.5, CYP2W1, CEACAM21, RP11-485C11.1, RPL23AP1, RPS29P6, RAPSN, COX7CP1, ZDHHC4P1, RPL34P33, RP13-235E23.1, UBL7, AC108925.1, LCT, AC093162.3, CDC42P6, NPM1P22
